Organism: Candidozyma auris
Source: Gene Ontology annotations
Aspect: biological process
Evidence codes: IEA electronic annotation; IMP mutant phenotype

Genes annotated directly (4):
- B9J08_000735: acts upstream of or within, IEA
- B9J08_005359: acts upstream of or within, IEA
- CNA1: acts upstream of or within, IMP PMID:40720551; IEA
- CNB1 (calcineurin regulatory subunit B): acts upstream of or within, IMP PMID:40720551

Further genes annotated to more specific terms (18):
- B9J08_000288
- B9J08_000384
- B9J08_000510
- B9J08_000614
- B9J08_001242
- B9J08_002109
- B9J08_003480
- B9J08_004783
- B9J08_005473
- CAS5 (Cas5p)
- FKS1
- GCN5 (histone acetyltransferase GCN5)
- KRE6
- KRE6b
- PGA4 (1,3-beta-glucanosyltransferase)
- PMR1 (Ca(2+)/Mn(2+)-transporting P-type ATPase PMR1)
- VAN1 (Van1p)
- XOG1 (glucan 1,3-beta-glucosidase)

GO term: fungal-type cell wall organization or biogenesis
A process that results in the biosynthesis of constituent macromolecules, assembly, arrangement of constituent parts, or disassembly of a fungal-type cell wall.
Identifier: GO:0071852
Synonyms: fungal-type cell wall organisation or biogenesis
Parent terms: is a cell wall organization or biogenesis
Child terms with annotated genes: fungal-type cell wall biogenesis (10); fungal-type cell wall organization (10); fungal-type cell wall polysaccharide metabolic process (4)
